# Stuve-Wiedemann Syndrome 1

Organism: Rattus norvegicus
Source: Rat Genome Database disease ontology annotations
Evidence codes: ISO sequence orthology

Genes annotated directly (1):
- Lifr (LIF receptor subunit alpha): ISO from OMIM; ISO from ClinVar PMID:14740318; ISO from CTD PMID:19603067

Identifier: DOID:9008909
Synonyms: LIFR-RELATED CONDITION; SCHWARTZ-JAMPEL SYNDROME, NEONATAL; Schwartz Jampel syndrome neonatal; SCHWARTZ-JAMPEL SYNDROME, TYPE 2; SJS2; STUVE-WIEDEMANN/SCHWARTZ-JAMPEL TYPE 2 SYNDROME
Parent terms: is a Stuve-Wiedemann Syndrome
